Set: MEX3C
Species: Homo sapiens
Database: Harmonizome dataset Pathway Commons Protein-Protein Interactions
Description: mex-3 RNA binding family member C. This gene encodes a member of a family of proteins with two K homology (KH) RNA-binding domains and a C-terminal RING-finger domain. The protein interacts with mRNA via the KH domains, and the protein shuttles between the nucleus and cytoplasm. Polymorphisms in this gene may contribute to hypertension. [provided by RefSeq, Oct 2009] (NCBI Entrez Gene Database, 51320)
Link: http://www.ncbi.nlm.nih.gov/gene/51320
Set type: interacting protein
Association: protein-protein associations from low-throughput or high-throughput protein-protein interaction data
Measurement: association by data aggregation

Genes (69):
- RBM10 (RNA binding motif protein 10)
- HSPH1 (heat shock protein family H (Hsp110) member 1)
- RPS19 (ribosomal protein S19)
- RPS10 (ribosomal protein S10)
- IQGAP1 (IQ motif containing GTPase activating protein 1)
- MRPS27 (mitochondrial ribosomal protein S27)
- RPS28 (ribosomal protein S28)
- YWHAH (tyrosine 3-monooxygenase/tryptophan 5-monooxygenase activation protein eta)
- SSBP1 (single stranded DNA binding protein 1)
- MRPS31 (mitochondrial ribosomal protein S31)
- RPL22 (ribosomal protein L22)
- RPLP0 (ribosomal protein lateral stalk subunit P0)
- YWHAQ (tyrosine 3-monooxygenase/tryptophan 5-monooxygenase activation protein theta)
- SMC4 (structural maintenance of chromosomes 4)
- PABPC1 (poly(A) binding protein cytoplasmic 1)
- ILF2 (interleukin enhancer binding factor 2)
- GEMIN5 (gem nuclear organelle associated protein 5)
- DDX3X (DEAD-box helicase 3 X-linked)
- TRIM28 (tripartite motif containing 28)
- NAT10 (N-acetyltransferase 10)
- IGF2BP1 (insulin like growth factor 2 mRNA binding protein 1)
- YWHAE (tyrosine 3-monooxygenase/tryptophan 5-monooxygenase activation protein epsilon)
- HADHB (hydroxyacyl-CoA dehydrogenase trifunctional multienzyme complex subunit beta)
- RPS18 (ribosomal protein S18)
- DAP3 (death associated protein 3)
- RPS4X (ribosomal protein S4 X-linked)
- CAD (carbamoyl-phosphate synthetase 2, aspartate transcarbamylase, and dihydroorotase)
- DDX5 (DEAD-box helicase 5)
- DDX21 (DExD-box helicase 21)
- USP9X (ubiquitin specific peptidase 9 X-linked)
- RPS9 (ribosomal protein S9)
- USP7 (ubiquitin specific peptidase 7)
- IRS4 (insulin receptor substrate 4)
- MYCBP2 (MYC binding protein 2)
- HNRNPR (heterogeneous nuclear ribonucleoprotein R)
- CC2D1A (coiled-coil and C2 domain containing 1A)
- DHX30 (DExH-box helicase 30)
- PTBP1 (polypyrimidine tract binding protein 1)
- RBM14 (RNA binding motif protein 14)
- LRPPRC (leucine rich pentatricopeptide repeat containing)
- HDLBP (high density lipoprotein binding protein)
- ZC3HAV1 (zinc finger CCCH-type containing, antiviral 1)
- SMC2 (structural maintenance of chromosomes 2)
- HNRNPA1 (heterogeneous nuclear ribonucleoprotein A1)
- RPL12 (ribosomal protein L12)
- TUBB4B (tubulin beta 4B class IVb)
- SNRNP200 (small nuclear ribonucleoprotein U5 subunit 200)
- RPL13A (ribosomal protein L13a)
- SLC25A5 (solute carrier family 25 member 5)
- ELAVL1 (ELAV like RNA binding protein 1)
- HADHA (hydroxyacyl-CoA dehydrogenase trifunctional multienzyme complex subunit alpha)
- RPS16 (ribosomal protein S16)
- DDX17 (DEAD-box helicase 17)
- RPS12 (ribosomal protein S12)
- DHX57 (DExH-box helicase 57)
- RO60 (Ro60, Y RNA binding protein)
- AP2B1 (adaptor related protein complex 2 subunit beta 1)
- SLC25A3 (solute carrier family 25 member 3)
- DHX9 (DExH-box helicase 9)
- RRP12 (ribosomal RNA processing 12 homolog)
- SMC1A (structural maintenance of chromosomes 1A)
- G3BP1 (G3BP stress granule assembly factor 1)
- RPS5 (ribosomal protein S5)
- PRPF8 (pre-mRNA processing factor 8)
- PARP1 (poly(ADP-ribose) polymerase 1)
- SMC3 (structural maintenance of chromosomes 3)
- NPM1 (nucleophosmin 1)
- RIGI (RNA sensor RIG-I)
- UBC (ubiquitin C)
